Gitelman-like kidney tubulopathy due to mitochondrial DNA mutation
Homo sapiens, Orphanet rare diseases and associated genes

A rare genetic renal tubular disease characterized by hypomagnesemia (due to renal magnesium wasting), hypokalemia and activation of renin production due to specific mitochondrial DNA mutations. Hypocalciuria, metabolic alkalosis, progressive chronic kidney disease as well as arterial hypertension and hypercholesterolemia have been reported. Tetany, tremor, paresthesia, muscle fatigue, chondrocalcinosis and cerebral seizures can be present. Extrarenal manifestations of mitochondrial dysfuntion may not be evident in the patients.

Identifier: ORPHA:620371
Parent terms: is a Mitochondrial oxidative phosphorylation disorder due to a point mutation of mitochondrial DNA; is a Nephropathy secondary to a storage or other metabolic disease; is a Genetic renal tubular disease; is a Rare renal tubular disease; is a Rare disorder potentially indicated for kidney transplant

Associated genes (2):
- MT-TF (mitochondrially encoded tRNA phenylalanine): disease-causing germline mutation(s), PMID:34607911
- MT-TI (mitochondrially encoded tRNA isoleucine): disease-causing germline mutation(s), PMID:34607911
